# HP_MASK_LIKE_FACIES

Organism: Homo sapiens
Source: MSigDB 2026.2.Hs, Human Phenotype Ontology

Mask-like facies. A lack of facial expression often with staring eyes and a slightly open mouth. [https://orcid.org/0000-0002-0736-9199]

Members (63):
ACTA1, ADH1C, ATP13A2, ATP6AP2, ATP6V1A, ATP7A, ATXN2, ATXN3, ATXN8OS, CMPK2, DCTN1, DNMT3B, DUX4, DUX4L1, EIF2AK2, FA2H, FKRP, FKTN, FMR1, FRG1, GBA1, HSPG2, ITPR1, JAM2, KCNJ6,
LARGE1, MAPT, MRE11, MT-TT, MYH3, MYORG, NAA60, NEUROG1, NR4A2, PABPN1, PANK2, PAX6, PDGFB, PDGFRB, PIEZO2, PLXND1, POLG, POMT1, POMT2, PRNP, PTRHD1, REV3L, RIPK4, RRM1, RRP12,
SLC20A2, SLC6A8, SMCHD1, SNCAIP, TBP, TH, TK2, TOP3A, TRIM32, UBA5, UBE3A, UFC1, XPR1

Exact source: HP:0000298
